Organism: Homo sapiens
Source: DisGeNET, all sources
Class: Disease or Syndrome

Score 0.1 to 0.3 (7):
FLG LPP PVT1 STAT6 TLR1 IL18R1 IL33R

Score below 0.1, mostly text-mined (78):
TLR4, IL33, IL13, TSLP, CD14, IL10, ADRB2, CD63, IL4, IL4R, IL5, ITGB3, TGFB1, TNF, ICOS, IL23A, NAT1, AGXT, AHSG, AXL, C5, C5AR1, CHI3L1, LTB4R, CTAA1,
FCER1A, MS4A2, FCER2, MTOR, FTH1, GJB2, GSTP1, HLA-B, HYAL1, IFNA1, IFNA13, CXCR2, IL15, CXCL10, FADS1, LNPEP, MARCKS, MTHFR, ENPP3, SERPINB6, RNASE3, CCL5, CCL11, XCL1, SST,
STAT3, TAC1, TLR5, TYRO3, SLC35A2, UGT1A, VIP, EPX, HACD1, FADS2, TLR6, MERTK, CAP1, SORBS1, POSTN, PTGDR2, BRD4, LY96, HPGDS, RIN2, GIMAP4, GIMAP5, PAG1, GRHL3, COPD,
LINC01193, NPSR1, CAPN14

Disease: Allergic sensitization
UMLS: C3662483
